Organism: Saccharomyces cerevisiae S288C
Source: Gene Ontology annotations
Aspect: biological process
Evidence codes: IBA biological aspect of ancestor; IDA direct assay

Genes annotated directly (5):
- PEX17 (Pex17p): involved in, IDA PMID:20154681
- PEX5 (Pex5p): involved in, IBA
- PEX14 (Pex14p): involved in, IDA PMID:20154681
- PEX9 (Pex9p): involved in, IBA
- PEX13 (peroxin PEX13): involved in, IDA PMID:20154681

GO term: protein import into peroxisome matrix, translocation
The process in which proteins are moved across the peroxisomal membrane into the matrix. It is likely that the peroxisome targeting sequence receptor remains associated with cargo proteins during translocation.
Identifier: GO:0016561
Synonyms: peroxisome matrix protein import, translocation; protein translocation during peroxisome matrix protein import; protein translocation during protein import into peroxisome matrix; protein translocation during protein transport into peroxisome matrix; protein transport into peroxisome matrix, translocation
Parent terms: is a intracellular protein transmembrane transport; part of protein import into peroxisome matrix
